Organism: Bos taurus
Source: Gene Ontology annotations
Aspect: molecular function
Evidence codes: IEA electronic annotation; ISS sequence or structural similarity

Genes annotated directly (8):
- BRPF1 (bromodomain and PHD finger containing 1): contributes to, IEA
- BRPF3 (bromodomain and PHD finger containing 3): contributes to, IEA
- ING3 (inhibitor of growth family member 3): enables, IEA
- ING4 (inhibitor of growth family member 4): contributes to, IEA; ISS
- JADE1 (jade family PHD finger 1): contributes to, IEA; ISS
- KAT6A (lysine acetyltransferase 6A): enables, IEA
- KAT8 (lysine acetyltransferase 8): contributes to, IEA
- MEAF6 (MYST/Esa1 associated factor 6): contributes to, ISS

GO term: histone H4K5 acetyltransferase activity
Catalysis of the reaction: acetyl-CoA + histone H4 L-lysine (position 5) = CoA + histone H4 N6-acetyl-L-lysine (position 5).
Identifier: GO:0043995
Synonyms: histone acetylase activity (H4-K5 specific); histone acetyltransferase activity (H4-K5 specific); histone lysine N-acetyltransferase activity (H4-K5 specific)
Parent terms: is a histone H4 acetyltransferase activity
